GTPase binding
Aspergillus nidulans FGSC A4, Gene Ontology annotations

Binding to a GTPase, any enzyme that catalyzes the hydrolysis of GTP.

Identifier: GO:0051020
Parent terms: is a enzyme binding
Child terms with annotated genes: small GTPase binding (20)
Aspect: molecular function
Evidence codes: IBA biological aspect of ancestor

Genes annotated directly (1):
- ANIA_03093 (uncharacterized protein): enables, IBA

Further genes annotated to more specific terms (20):
- ANIA_00463 (guanine nucleotide exchange factor DCK1)
- ANIA_00906 (karyopherin beta)
- ANIA_01401 (exportin CRM1)
- ANIA_02120 (karyopherin kapJ)
- ANIA_02164 (putative importin beta-5 subunit)
- ANIA_03678 (guanine nucleotide exchange factor VPS9)
- ANIA_03726 (uncharacterized protein)
- ANIA_03906 (M protein repeat protein)
- ANIA_04017 (Yip1 family protein)
- ANIA_04053 (protein kapH)
- ANIA_04862 (GTPase-activating protein RNA1)
- ANIA_05648 (uncharacterized protein)
- ANIA_05717 (nuclear import receptor PSE1)
- ANIA_05920 (uncharacterized protein)
- ANIA_06006 (karyopherin kapD)
- ANIA_06591 (importin-alpha export receptor)
- ANIA_10186 (putative Golgi matrix protein)
- ANIA_10849 (putative vacuolar morphogenesis protein AvaB)
- los1
- sepA
